Organism: Caenorhabditis elegans
Source: WormCat

Genes (44):
- best-21 (Bestrophin homolog)
- best-4 (Bestrophin homolog)
- glc-4 (Glutamate-gated ChLoride channel)
- clh-2 (Chloride channel protein)
- best-19 (Bestrophin homolog)
- best-2 (Bestrophin homolog 2)
- glc-3 (Ig-like domain-containing protein)
- mod-1 (Serotonin-gated chloride channel mod-1)
- best-10 (Bestrophin homolog)
- clh-6 (Chloride channel protein)
- best-22 (Bestrophin homolog;Bestrophin homolog 22)
- best-11 (Bestrophin homolog)
- clh-4 (Chloride channel protein)
- best-20 (Bestrophin homolog)
- best-7 (Bestrophin homolog)
- best-5 (Bestrophin homolog 5)
- best-13 (Bestrophin homolog 13)
- glc-2 (Glutamate-gated chloride channel subunit beta)
- D1086.9 (Filaggrin-like)
- best-18 (Bestrophin homolog;Bestrophin homolog 18)
- glc-1 (Glutamate-gated chloride channel alpha)
- H39E23.3 (Neurofilament heavy polypeptide-like)
- best-1 (Bestrophin homolog 1)
- best-9 (Bestrophin homolog 9)
- best-8 (Bestrophin homolog)
- best-25 (Bestrophin homolog 25)
- C09B9.85 (Bestrophin homolog)
- best-14 (Bestrophin homolog 14)
- best-6 (Bestrophin-6)
- clh-5 (Chloride channel protein)
- best-24 (Bestrophin homolog 24)
- anoh-2 (Anoctamin)
- best-16 (Bestrophin homolog)
- best-12 (Bestrophin homolog 12)
- exc-4 (Chloride intracellular channel exc-4)
- mod-5 (Transporter)
- clh-3 (Chloride channel protein;Chloride channel protein clh-3)
- best-23 (Bestrophin homolog)
- exl-1 (Chloride intracellular channel exl-1)
- best-3 (Bestrophin homolog)
- best-17 (Bestrophin homolog 17)
- best-15 (Bestrophin homolog 15)
- best-26 (Bestrophin homolog 26)
- anoh-1 (Anoctamin)

Category: Transmembrane transport: chloride channel
